Organism: Danio rerio
Source: Gene Ontology annotations
Aspect: biological process
Evidence codes: IBA biological aspect of ancestor

Genes annotated directly (1):
- ttk (ttk protein kinase): involved in, IBA

GO term: meiotic spindle assembly checkpoint signaling
A signal transduction process that contributes to a meiotic spindle assembly checkpoint, that delays the metaphase/anaphase transition of a meiotic cell cycle until the spindle is correctly assembled and chromosomes are attached to the spindle.
Identifier: GO:0033316
Synonyms: meiotic spindle assembly checkpoint; signal transduction involved in meiotic spindle assembly checkpoint
Parent terms: is a meiotic spindle checkpoint signaling; is a spindle assembly checkpoint signaling
